Disease: VACTERL association
Species: Caenorhabditis elegans
Database: Alliance of Genome Resources disease annotations
Description: A syndrome that is characterized by the presence of at least three of the following: vertebral defects, anal atresia, cardiac defects, tracheo-esophageal fistula, renal anomalies, and limb abnormalities.
Identifier: DOID:14679
Synonyms: VACTEL association; VACTERL/VATER association; VACTERL Syndrome; VATER Association; Vertebral Anal Tracheoesophageal Esophageal Radial anomalies; vertebral defects, anal atresia, tracheoesophageal fistula with esophageal atresia, and radial dysplasia
Parent terms: is a imperforate anus; is a congenital heart disease; is a syndrome; is a Congenital Limb Deformities; is a Tracheoesophageal Fistula
Child terms with annotated genes: X-linked VACTERL association (1)
Evidence codes: IEA electronic annotation

Associated genes (12):
- che-3 (Cytoplasmic dynein 2 heavy chain 1): implicated via orthology, IEA based on Dync2h1 (Mmu)
- F35G2.1 (Sulfhydryl oxidase): implicated via orthology, IEA based on Qsox1 (Mmu)
- F47B7.2 (Sulfhydryl oxidase): implicated via orthology, IEA based on Qsox1 (Mmu)
- grd-1 (Ground-like domain-containing protein): marker via orthology, IEA based on Shh (Rno)
- grd-11 (GRounDhog (hedgehog-like family)): marker via orthology, IEA based on Shh (Rno)
- grd-2 (Ground-like domain-containing protein): marker via orthology, IEA based on Shh (Rno)
- hog-1 (HintN domain-containing protein): marker via orthology, IEA based on Shh (Rno)
- kpc-1 (Furin-like protease kpc-1): implicated via orthology, IEA based on Pcsk5 (Mmu)
- osm-1 (Intraflagellar transport protein osm-1): implicated via orthology, IEA based on Ift172 (Mmu)
- T10H10.2 (Sulfhydryl oxidase): implicated via orthology, IEA based on Qsox1 (Mmu)
- wrt-4 (Warthog protein 4 N-product): marker via orthology, IEA based on Shh (Rno)
- wrt-7 (Warthog protein 1): marker via orthology, IEA based on Shh (Rno)

Further genes annotated to more specific terms (1):
ref-2
